Organism: Drosophila melanogaster
Source: FlyEnrichr library GO Molecular Function 2018
Set type: genes annotated to a Gene Ontology molecular function

Genes (12):
CG13794, Ndae1, Eaat1, blot, CG13793, CG33296, Eaat2, GlyT, CG13795, CG31904, Gat, CG13796

Gene list: anion:cation symporter activity (GO:0015296)
